# meiotic spindle

Organism: Candidozyma auris
Source: Gene Ontology annotations
Aspect: cellular component
Evidence codes: IEA electronic annotation

A spindle that forms as part of meiosis. Several proteins, such as budding yeast Spo21p, fission yeast Spo2 and Spo13, and C. elegans mei-1, localize specifically to the meiotic spindle and are absent from the mitotic spindle.

Genes annotated directly: located in, IEA (5):
- B9J08_000074
- B9J08_001348
- B9J08_002497
- B9J08_003424
- B9J08_003856

Further genes annotated to more specific terms (3):
- B9J08_000485
- B9J08_002223
- B9J08_003034

Identifier: GO:0072687
Parent terms: is a spindle
Child terms with annotated genes: meiotic spindle pole (4); meiotic spindle midzone (1)
